# sensillum campaniformium of dorsal radius

Organism: Drosophila melanogaster
Source: FlyBase phenotype annotations (phenotypic class, or the anatomical structure affected)

Genes whose perturbation gives this phenotype (1):
- sc (scute): sc<10-1> PMID:7768184
